GM1 gangliosidosis type 3
Xenopus laevis, Alliance of Genome Resources disease annotations

A GM1 gangliosidosis that is characterized by neurodegeneration and mild skeletal changes and with age at onset ranges from 3 to 30 years.

Identifier: DOID:0080489
Synonyms: adult GM1 gangliosidosis; adult-onset GM1 gangliosidosis; Gangliosidosis, Generalized GM1, Adult Type; Gangliosidosis, Generalized GM1, Chronic Type; Gangliosidosis, Generalized GM1, Type 3; Gangliosidosis, Generalized GM1, Type III
Parent terms: is a GM1 gangliosidosis
Evidence codes: IEA electronic annotation

Associated genes (1):
- glb1.L (galactosidase beta 1 L homeolog): implicated via orthology, IEA based on GLB1 (Hsa)
